Set: PIP2(18:1(9Z)/16:0)
Species: Homo sapiens
Database: Harmonizome dataset HMDB Metabolites of Enzymes
Link: http://www.hmdb.ca/metabolites/HMDB10085
Set type: metabolite
Association: protein-metabolite associations by manual literature curation
Measurement: association by literature curation

Genes (80):
ACAP1, ASAP1, ATP10A, ATP10B, ATP10D, ATP11A, ATP11B, ATP11C, ATP8A1, ATP8A2, ATP8B1, ATP8B2, ATP8B3, ATP8B4, ATP9A, CAVIN2, INPP5D, INPPL1, PIGA, PIGB, PIGC, PIGF, PIGG, PIGH, PIGL,
PIGM, PIGN, PIGO, PIGQ, PIGS, PIGT, PIGU, PIGV, PIGW, PIGX, PIGY, PIGZ, PIK3C3, PIK3CA, PIK3CB, PIK3CD, PIK3CG, PIP4P1, PIP4P2, PISD, PITPNA, PITPNB, PITPNC1, PITPNM1, PITPNM2,
PITPNM3, PLA1A, PLCB1, PLCB2, PLCB3, PLCB4, PLCD1, PLCD3, PLCD4, PLCE1, PLCG1, PLCG2, PLCH1, PLCH2, PLCXD1, PLCXD2, PLCXD3, PLCZ1, PLEKHA8, PLSCR1, PLSCR2, PLSCR3, PLSCR4, PLSCR5, PLTP,
PREX1, PTDSS1, PTDSS2, PTEN, TPTE2
